nerve
Homo sapiens, Harmonizome dataset TISSUES Curated Tissue Protein Expression Evidence Scores

Any of the filamentous bands of nervous tissue that connect parts of the nervous system with the other organs, conduct nervous impulses, and are made up of axons and dendrites together with protective and supportive structures. (BRENDA Tissue and Enzyme Source Ontology, BTO_0000925)

Set type: tissue
Association: protein-tissue associations by integrating evidence from manual literature curation
Measurement: association by literature curation

Genes (33):
- SAV1 (salvador family WW domain containing protein 1)
- RIT2 (Ras like without CAAX 2)
- SMC3 (structural maintenance of chromosomes 3)
- SUFU (SUFU negative regulator of hedgehog signaling)
- CDS1 (CDP-diacylglycerol synthase 1)
- KCNE5 (potassium voltage-gated channel subfamily E regulatory subunit 5)
- SNTG1 (syntrophin gamma 1)
- FCSK (fucose kinase)
- MCM8 (minichromosome maintenance 8 homologous recombination repair factor)
- CHD1L (chromodomain helicase DNA binding protein 1 like)
- DCTN4 (dynactin subunit 4)
- DACH2 (dachshund family transcription factor 2)
- CNTF (ciliary neurotrophic factor)
- KLK3 (kallikrein related peptidase 3)
- MID1 (midline 1)
- RBM23 (RNA binding motif protein 23)
- SBF2 (SET binding factor 2)
- NUMB (NUMB endocytic adaptor protein)
- XXYLT1 (xyloside xylosyltransferase 1)
- NOL4L (nucleolar protein 4 like)
- ATP2C1 (ATPase secretory pathway Ca2+ transporting 1)
- TLR3 (toll like receptor 3)
- SLC27A3 (solute carrier family 27 member 3)
- ZNFX1 (zinc finger NFX1-type containing 1)
- TRIM8 (tripartite motif containing 8)
- PARD3B (par-3 family cell polarity regulator beta)
- MYH14 (myosin heavy chain 14)
- DZANK1 (double zinc ribbon and ankyrin repeat domains 1)
- CACNA1A (calcium voltage-gated channel subunit alpha1 A)
- SNTG2 (syntrophin gamma 2)
- ZFP64 (ZFP64 zinc finger protein)
- WNK1 (WNK lysine deficient protein kinase 1)
- SH3TC2 (SH3 domain and tetratricopeptide repeats 2)
